Organism: Homo sapiens
Source: miEAA, miRTarBase mature

microRNAs (17):
hsa-miR-1304-3p, hsa-let-7b-5p, hsa-miR-140-3p, hsa-miR-2276-3p, hsa-miR-5092, hsa-miR-4638-5p, hsa-miR-1307-3p, hsa-miR-1247-3p, hsa-miR-1306-5p, hsa-miR-629-5p, hsa-miR-6741-3p, hsa-miR-491-3p, hsa-miR-4284, hsa-miR-26b-5p, hsa-miR-6890-3p, hsa-miR-27b-5p, hsa-miR-4633-5p

microRNA set: ERAP2
